Organism: Candida albicans SC5314
Source: Gene Ontology annotations
Aspect: biological process
Evidence codes: IEP expression pattern; IMP mutant phenotype

Genes annotated directly (3):
- BEM1 (phosphatidylinositol-3-phosphate-binding protein): acts upstream of or within, IMP PMID:12366849
- CDC42 (Rho family GTPase): acts upstream of or within, IEP PMID:9229333; IMP PMID:12455975; IMP PMID:12366849
- CLN3 (cyclin): acts upstream of or within, IMP PMID:15643064

Further genes annotated to more specific terms (9):
- DCW1 (putative mannan endo-1,6-alpha-mannosidase)
- CAALFM_C402240CA (uncharacterized protein)
- BUD5 (Ras family guanine nucleotide exchange factor)
- SPA2 (Spa2p)
- ROT1 (Rot1p)
- INT1 (Int1p)
- DFG5 (putative mannan endo-1,6-alpha-mannosidase)
- MYO5 (myosin 5)
- CRZ1 (DNA-binding transcription factor)

GO term: cell budding
A form of asexual reproduction, occurring in certain bacteria and fungi (e.g. yeasts) and some primitive animals in which an individual arises from a daughter cell formed by pinching off a part of the parent cell. The budlike outgrowths so formed may sometimes remain attached to the parent cell.
Identifier: GO:0007114
Parent terms: is a asexual reproduction; is a reproductive process in single-celled organism; is a cell division
Child terms with annotated genes: budding cell bud growth (4); axial cellular bud site selection (2); bipolar cellular bud site selection (4)
